Phenotype: Abnormality of bone mineral density
Species: Homo sapiens
Database: Human Phenotype Ontology gene annotations
Description: This term applies to all changes in bone mineral density which (depending on severity) can be seen on x-rays as a change in density and or structure of the bone. Changes may affect all bones of the organism, just certain bones or only parts of bones and include decreased mineralisation as may be seen in osteoporosis or increased mineralisation and or ossification as in osteopetrosis, exostoses or any kind of atopic calicfications of different origin and distribution. The overall amount of mineralization of the bone-organ can be measured as the amount of matter per cubic centimeter of bones, usually measured by densitometry of the lumbar spine or hip. The measurements are usually reported as g/cm3 or as a Z-score (the number of standard deviations above or below the mean for the patient's age and sex). Note that measurement with this method does not reflect local changes in other bones, and as such might not be correct with regard the hole bone-organ.
Identifier: HP:0004348
Synonyms: Abnormality of bone mineralisation and ossification
Parent terms: is a Abnormal bone ossification
Child terms with annotated genes: Reduced bone mineral density (611); Abnormal tarsal bone mineral density (3); Patchy changes of bone mineral density (5); Increased bone mineral density (119)
Further genes annotated only to more specific terms: 658

Genes with this phenotype in their diseases (27):
- POLR1C (RNA polymerase I and III subunit C): Treacher-Collins syndrome (ORPHA:861, very frequent)
- UBA2 (ubiquitin like modifier activating enzyme 2): Aplasia cutis congenita (ORPHA:1114, occasional)
- BMS1 (BMS1 ribosome biogenesis factor): Aplasia cutis congenita (ORPHA:1114, occasional)
- WDR19 (WD repeat domain 19): Senior-Loken syndrome (ORPHA:3156, occasional)
- TCIRG1 (T cell immune regulator 1, ATPase H+ transporting V0 subunit a3): Intermediate osteopetrosis (ORPHA:210110, very frequent)
- TCOF1 (treacle ribosome biogenesis factor 1): Treacher-Collins syndrome (ORPHA:861, very frequent)
- DLL4 (delta like canonical Notch ligand 4): Aplasia cutis congenita (ORPHA:1114, occasional)
- CEP290 (centrosomal protein 290): Senior-Loken syndrome (ORPHA:3156, occasional)
- NPHP3 (nephrocystin 3): Senior-Loken syndrome (ORPHA:3156, occasional)
- NPHP1 (nephrocystin 1): Senior-Loken syndrome (ORPHA:3156, occasional)
- POLR1D (RNA polymerase I and III subunit D): Treacher-Collins syndrome (ORPHA:861, very frequent)
- SEMA3E (semaphorin 3E): CHARGE syndrome (ORPHA:138, occasional)
- IQCB1 (IQ motif containing B1): Senior-Loken syndrome (ORPHA:3156, occasional)
- ITGB4 (integrin subunit beta 4): Aplasia cutis congenita (ORPHA:1114, occasional)
- CHD7 (chromodomain helicase DNA binding protein 7): CHARGE syndrome (ORPHA:138, occasional)
- PLEC (plectin): Aplasia cutis congenita (ORPHA:1114, occasional)
- SDCCAG8 (SHH signaling and ciliogenesis regulator SDCCAG8): Senior-Loken syndrome (ORPHA:3156, occasional)
- UFSP2 (UFM1 specific peptidase 2): Hip dysplasia, Beukes type (ORPHA:2114, very frequent)
- NPHP4 (nephrocystin 4): Senior-Loken syndrome (ORPHA:3156, occasional)
- CLCN7 (Cl-/H+ antiporter 7): Intermediate osteopetrosis (ORPHA:210110, very frequent)
- CEP164 (centrosomal protein 164): Senior-Loken syndrome (ORPHA:3156, occasional)
- POLR1B (RNA polymerase I subunit B): Treacher-Collins syndrome (ORPHA:861, very frequent)
- INVS (inversin): Senior-Loken syndrome (ORPHA:3156, occasional)
- PLEKHM1 (pleckstrin homology and RUN domain containing M1): Intermediate osteopetrosis (ORPHA:210110, very frequent)
- SEMA5A (semaphorin 5A): Monosomy 5p syndrome (ORPHA:281, occasional)
- CTNND2 (catenin delta 2): Monosomy 5p syndrome (ORPHA:281, occasional)
- IFT54 (intraflagellar transport 54): Senior-Loken syndrome (ORPHA:3156, occasional)
